Disease: tubular aggregate myopathy 2
Species: Homo sapiens
Database: Alliance of Genome Resources disease annotations
Description: A myopathy that is characterized by the presence of tubular aggregates in myofibrils and has material basis in heterozygous mutation in the ORAI1 gene on chromosome 12q24.
Identifier: DOID:0080686
Synonyms: TAM2
Parent terms: is a autosomal dominant disease; is a Tubular Aggregate Myopathies
Evidence codes: IAGP association of genotype and phenotype; IEA electronic annotation

Associated genes (1):
- ORAI1 (ORAI calcium release-activated calcium modulator 1): implicated, IAGP | implicated via orthology, IEA based on Orai1 (Mmu)
